Organism: Homo sapiens
Source: ChEA3, ARCHS4 co-expression library
Content: the 300 genes whose expression follows the factor's most closely across public RNA-seq samples

Co-expressed genes (300):
GOLGA5P1, STYK1, KLHL15, PDLIM1P2, ZNF711, VDAC1P2, IRS4, EXO1, PRMT1P1, UBA2, MSH6, ASPN, ZNF146, TICRR, NUCB1, EIF4A3P1, MATR3, MINK1, ZNF850, RTTN, GRINA, CHMP4B, KLHL7, MKRN3, RIF1,
MGAT4B, TRBV6-4, NLRP9, LBR, CAPNS1, ATAD5, DAZL, RAB1B, ZFP82, BPY2DP, RO60, CCT2, LAMP1, CAPN1, ARF3, ESCO2, NUP107, ACTN1, NUP155, HSPA8P11, ZNF235, TUT4, AUNIP, INF2, RRBP1,
NUP133, CD151, NEDD1, TPRXL, SRSF10, DLGAP5, PRKACA, SKP2, CCT8, FAM120A, CBX5, CEBPG, LASP1, ATP6V0C, THNSL1, MYO1C, ZNF829, HOXD10, BCLAF1, RPL7P42, CDC7, LRRN3, DTL, ANXA11, GDF9,
CNOT12, ZNF559-ZNF177, BLM, CDC42BPB, ZNF529, G2E3, LRP10, HDAC2, SRP9, MPHOSPH9, ZNF207, VN1R87P, ZIK1, TLE5, ZNF518A, HACD3, TULP3, NREP, PCNA, TCF12, TAF7, OOEP, DDX5, DCP2, ZNF840P,
GNB2, ZNF569, NONO, RBBP7, NIBAN2, NLRP13, FANCI, NFE2L1, SDE2, ZBTB33, INPPL1, AFG2A, ITPK1, GEMIN5, SDF4, WEE2, SMC3, ACCSL, ZNF254, PTPN23, HSF2, KIF1C, CXADR, RPS6KA4, CD81,
TRBV7-1, PHIP, POC5, TUBA1A, ZNF226, NLRP4, S100A11, PGAP6, BCL9L, CHEK1, RBM4B, CTDNEP1, PIP5K1C, CSE1L, SLC38A10, DNAJB2, PLXNB2, BCL2L2, SORBS3, REC114, MYH9, TRIM61, BARD1, FBXO5, PAIP1,
VRK1, LIN28B, TNFRSF1A, HNRNPC, GIPC1, ATAD1, TRIM77, MRPL42, TUBB7P, NFIC, KPNA7, HELLS, RAB5C, RXRA, TLN1, EPS8L2, NUDT11, FOSL2, TRMT11, TTK, SUV39H2, XRCC6, DNAJA2, ESRRA, TMPO,
GNAI2, NOC3L, ALG10B, EBLN1, FAM220A, DPY19L3, P4HB, FLII, ERGIC1, TRIM8, SHPRH, GINS3, TUBA3GP, CTDSPL2, GPBP1, AKT1, TUBB8B, CENPB, NCOR2, DNAJC5, PLCB3, POLA1, NHERF2, PNPLA6, MAD2L1,
ZMIZ2, MED13, TIPIN, CCNB1, MAP7D1, DAB2IP, PLEKHM2, SCML1, ATN1, LRRC40, ZNF451, RAB9AP5, ACTL8, ZNF852, TUBBP5, MTF2, TUBB8P7, ZBTB7B, MLLT11, CORO1B, NOMO2, CLTB, BTG4, MAPKAPK2, TMEM214,
MAP3K11, MSH2, ZNF816, TPR, MORN4, OOSP2, KIF18A, PARP2, RFC3, XRCC5, PRKCSH, ITGB5, ZNF286A, PTPA, PAXBP1, ABCB7, NBL1, LDHB, PWP1, CEBPB, ZDBF2, NLRP11, SH3GL1, RLIM, TIMP2,
CSRP2, INTS14, RRAS, RCN2, WSB1, ZNF253, ZNF285, DDIAS, TTI1, SSBP2, ZNF260, TBC1D9B, SMARCAD1, MARCHF6, RBM15, SUPT16H, BUB1B, ZYX, PPWD1, ZNF93, VBP1, RARS2, TRIM77BP, CAPZB, TRAF7,
COTL1P2, ZSCAN12, EXOSC9, PXN, ZNF627, ZNF678, EPN1, EHBP1L1, CEP170B, VMA21, CFAP58, MCM7, ZFAND3, PITPNM1, TNP2, HNRNPA1P8, EFHD2, SERF2, CLCN7, FAM111B, CCNJ, SLC16A3, USP1, KIF23, TUBB8P9

Transcription factor: ZNF227 (zinc finger protein 227)
